Relations of Homo sapiens ADGRL1 in MSigDB transcription factor motif sets, through Pathway Commons

ADGRL1 has its expression controlled by AHR; ESRRA; FOXO4; GATA4; MAZ; MTF1; POU1F1; POU2F1; POU3F2; SREBF1; TCF3; VDR; YY1.